Phenotype: cell cycle progression through the G1/S phase transition: increased duration (methyl methanesulfonate)
Species: Saccharomyces cerevisiae S288C
Database: Saccharomyces Genome Database phenotype annotations
Parent terms: is a cell cycle progression through the G1/S phase transition: increased duration

Genes whose perturbation gives this phenotype (1):
- CHL1 (DNA helicase): null, classical genetics, DNA damage, after DNA damage by MMS PMID:34493312
